# WM-793

Organism: Homo sapiens
Source: Enrichr library DepMap CRISPR GeneDependency CellLines 2023
Set type: genes whose CRISPR knockout reduces the fitness of a cancer cell line
Resource: https://depmap.org/

Genes (291):
UFC1, ARNT, TNPO1, AHR, ATXN10, MAFF, KEAP1, DDX31, UFL1, TRMT6, DDRGK1, PPME1, RPIA, DET1, GOLGA8R, NFRKB, PHF23, PPP6C, PPP2R2A, LGALS9, MED7, TMEM167A, ITGAV, SUCO, DNLZ,
HEATR3, CAND1, TADA3, PTP4A1, CEP55, VPS45, HNRNPA0, AQP7, XRCC2, MRE11, C19orf25, GNB2, ARMC5, DLST, FERMT2, MED24, ABHD17A, ARMC10, DPY30, ZMYND8, AIFM1, ITPK1, MAP1LC3B, POC1A, NXT1,
ELAVL1, TCERG1, COP1, INTS10, CNOT2, DICER1, PDCD5, CPAP, CAMLG, TAF1D, PRRC2A, BAP1, KIF14, H3C11, HAPLN2, GOLT1B, SULT1A1, GPI, LENG1, EAF1, CASC3, LSM12, ZC3H3, DUSP10, CDK5RAP3,
PSMG1, KIF2C, SOX9, POLR1G, ARHGAP11A, TFAP2C, CHD1, BRD2, PPM1G, KDM8, LMNA, ITGB3, DNAJC21, MDM2, RASA4, BARD1, RPRD1B, ADAT3, IER3IP1, SDHA, GCN1, TSEN34, ELOF1, KIDINS220, SSBP3,
SLC1A5, TXNDC17, MCTS1, VCPIP1, SNRNP48, RNF168, SMARCA4, USE1, MED10, MAPK1, PTTG1, CDC42SE1, ARHGEF5, ERCC6L, CAD, LCMT1, PDCL3, RTRAF, CLCC1, ZZZ3, ICE2, DHODH, FAAP20, TIPRL, UMPS,
OTUD5, GSDMA, ZNF622, CENPO, BRAF, TSPYL5, ENO1, WDR48, PYM1, MPRIP, SP2, ZNF217, RBSN, IPPK, ORC2, C1D, TEDC1, PNKP, UBA5, ELOA, SMIM3, EGLN1, INTS14, TIPARP, BRPF1,
ZKSCAN5, ILK, DCTN1, GET1, IDH3A, C18ORF21, GUCA2A, PTBP1, MICOS10, HUS1, GPATCH1, UTP14A, FKBP1A, INTS13, LCE1B, ZEB2, ZBTB7A, PIK3CD, MED19, PEA15, CXXC1, NACA2, CA5A, IMMT, KIF18B,
PGLS, UBR5, DPY19L2, DROSHA, G6PD, CCDC12, VEZT, PRDM10, LRRC37A3, ZFX, RRAGA, UCHL5, YEATS2, COASY, CENPP, CYB5R4, RGPD4, PABIR1, TXNRD1, RNF40, DDX1, CTAGE9, TLN1, ELMO2, BRCA1,
LACTB, LLPH, PNISR, ZNF468, ORC3, TAPT1, CDS2, DUSP4, EHMT2, IFITM2, PTK2, MIMS1, TRPC4AP, ZC3H10, AAAS, CD2BP2, MTF1, YIPF5, LAMTOR4, AVPR1A, H2AC7, TACC3, TAF13, NUTM2A, LENG8,
ANKRD52, RBM10, ASCC3, MXRA7, CIT, DDX19A, RNASEH2C, UFM1, TFPT, TPRKB, MICOS13, CHCHD3, EXOC7, C9orf78, TRAPPC2L, SREK1, CMTR2, RTTN, TUBD1, SFTA2, SLC4A7, FAAP24, LGALS9B, CTDNEP1, PTMS,
BRCA2, VPS16, NASP, SOX10, NR2C2AP, CNOT9, CEP350, HSPA14, ZNF236, SRRM2, GNL1, SOCS3, NIPBL, CWC25, INTS15, MIX23, TKT, XPR1, RANBP3, KRTAP4-9, ACTR5, AGO2, HSD17B12, ANKRD49, TMSB10,
SDHB, H3-4, TADA2A, RNASEH2A, CIRSR, NSFL1C, DDA1, MBTPS2, C3orf38, EEFSEC, SOWAHC, TUBE1, NSMCE1, CEP85, KCTD10, ZNF593
